Set: Lung v1-L1-Basal
Species: Homo sapiens
Database: Enrichr library Azimuth 2023
Set type: marker genes of a cell type
Resource: https://azimuth.hubmapconsortium.org/

Genes (9):
- PERP (p53 apoptosis effector related to PMP22)
- KRT5 (keratin 5)
- FHL2 (four and a half LIM domains 2)
- S100A2 (S100 calcium binding protein A2)
- KRT19 (keratin 19)
- CLDN1 (claudin 1)
- ITGA2 (integrin subunit alpha 2)
- DST (dystonin)
- KRT17 (keratin 17)
